# PARBENDAZOLE

Organism: Homo sapiens
Source: Probes & Drugs

Targets (21):
- TUBA4A (tubulin alpha 4a): biochemical pActivity 5.02
- CYP2D6 (cytochrome P450 family 2 subfamily D member 6 (gene/pseudogene)): biochemical pActivity 5.8
- TUBB4A (tubulin beta 4A class IVa): biochemical pActivity 5.02
- CYP1A2 (cytochrome P450 family 1 subfamily A member 2): biochemical pActivity 6.3
- TUBB2B (tubulin beta 2B class IIb): biochemical pActivity 5.02
- TUBA1A (tubulin alpha 1a): biochemical pActivity 5.02
- TUBB (tubulin beta class I): biochemical pActivity 5.02
- TUBA3E (tubulin alpha 3e): biochemical pActivity 5.02
- TUBA3C (tubulin alpha 3c): biochemical pActivity 5.02
- TUBB1 (tubulin beta 1 class VI): biochemical pActivity 5.02
- TUBA1C (tubulin alpha 1c): biochemical pActivity 5.02
- TUBB8 (tubulin beta 8 class VIII): biochemical pActivity 5.02
- LEF: biochemical pActivity 7.3
- TUBB4B (tubulin beta 4B class IVb): biochemical pActivity 5.02
- TUBB6 (tubulin beta 6 class V): biochemical pActivity 5.02
- TSHR (thyroid stimulating hormone receptor): biochemical pActivity 6.8
- TUBA1B (tubulin alpha 1b): biochemical pActivity 5.02
- TUBB3 (tubulin beta 3 class III): biochemical pActivity 5.02
- HIF1A (hypoxia inducible factor 1 subunit alpha): biochemical pActivity 6.5
- TUBB2A (tubulin beta 2A class IIa): biochemical pActivity 5.02
- LMNA (lamin A/C): biochemical pActivity 6.95
